HOXC9 (homeobox C9)
Homo sapiens, ChEA3 tissue library, other lower GI

Content: genes co-expressed with the factor in samples of this tissue

Co-expressed genes (300):
CCT5P1 RP11-565P22.6 HOXC8 SKI AL358113.1 RASD2 NFIX GLIS2 RP11-37J13.1 OTOR ZNRF2P1 EPB41L1 RP1-146I3.1 EEF1A1P42 AC092718.1 MYL9 RP11-89B16.2 CAVIN1 CBX1P2 RP11-444J21.2 RPL23AP91 DUSP9 RTL4 RP11-1081L13.3 HMGB1P30
BNIP3P31 WWP1P1 PNRC2P1 SPEG RPS15AP1 RPL21P126 PGPEP1L CCT7P1 FTLP2 SMTN LIMS2 LGR6 NCS1 KRT18P36 RP11-59H7.1 GLI2 TNS1 METTL21AP1 RPS2P2 ENTREP2 EMILIN1 MPP2 MTSS2 JPH2 TEAD3
FHL1 ACTN1 TNRC18P3 COX6A1P3 ITGB1P1 ASIC1 FOXF1 RP11-434H6.2 HTRA3 NDST1 CACNA1H FTH1P15 RIN3 KCNMA1 PITX1 KCNH2 HOXC6 MEGF8 MEF2D MFAP4 C1orf198 SETD1B FZD7 BCL9L COL11A2
RPL31P7 TNRC18 RPL6P9 SGCE RP11-674I16.2 PLXNB3 ARHGAP23 SRF AMOTL2 RBPMS2 ZMIZ1 ADGRA2 SORCS2 ABL1 KDM6B GAL3ST3 PRIMA1 RAPGEF1 RAI1 AC064836.3 DNAJB5 TAGLN ZFAND3 HSPB7 DAG1
POM121C DVL3 FOXO6 SCN4B ADGRB2 FGFR1 YBX1 ABCA2 PIEZO1 USP26 RPS15AP36 NACC2 IRF2BPL GNG8 MSRB3 THRA KCNK16 NANOGNBP2 COL6A2 C1QL1 MLLT1 SMARCE1P6 SHANK1 CACNA1C CSRP1
ASB2 SCRN1 LTBP3 COL13A1 ABCG4 VCL CNN1 HCFC1 FST FFAR3 H1-10 ARHGEF40 HES4 GNAO1 TPM2 MYADM AC107982.4 SDC3 UBE2R2 AGPAT1 GRIK5 HERC2P10 FOXF2 TMEM238 ANGPTL6
ELF4 SPRED2 SLC35F3 RAVER1 RP11-834C11.12 MAP7D1 CAMK2N1 KLHL38 RP13-672B3.2 ADAM19 CIC CXCL12 MAB21L2 ITM2C SLC41A1 CTIF KCNQ4 ANKRD63 TEF NEURL1 ELN RNASEH1P2 NRARP FEV TCAF1P1
CLIP2 IRAG1 KANK2 FNBP1 PLEC PRR12 RP11-344E13.1 RPL17P26 NKX2-3 TRIM8 SORBS1 CCN2 LASP1 TACR2 RPL29P12 JADE2 GRID2IP PCDHA14 WWC3 GIPC3 COL5A1 PRRC2A CDC42EP5 KIRREL1 TTYH3
NPTX1 LRP1 SSTR5 MICALL1 ACTN4 PI16 AC005014.5 ARHGEF18 CREBBP S100A5 WSCD2 MLNR FILIP1L PTGFRN GPR142 RPL32P1 ZYX HEG1 WIZ ZNF423 MRGPRF PIP5K1C CMIP COL6A1 SLC8A2
PHF1 AOC3 BRPF3 NCOR2 AFAP1 GNA12 DAB2IP PKD1 GUCA1A GRIN2D ADGRL1 EFNB1 GPR119 FKBP9 SETD1A LCN9 NTN3 NTN1 MTND2P32 RNF112 SLC25A23 RP11-63K6.1 PDLIM7 NYAP1 AKAP12
KHSRP BAHCC1 HLX CMTM1 RP11-350D17.3 LZTS2 HSPG2 BMP4 EVI5L REEP2 RPL7P3 MAML1 RP11-261B23.1 C11orf96 PHF2P2 PHF2 CFL1P4 HOXA1 PTPRN CDC42EP1 ANXA6 AEBP1 SYNC HR NRP2
SAMD4B PLPPR3 CHGB PDK2 HOXD1 PCDHGB4 IER5 NTSR1 TRAF3 ZNF865 DPY19L2P5 PSD NIBAN1 TOM1L2 TMEM250 RPL7AP66 FIBIN PIK3R2 CYTH3 RNF44 CBX6 AGRN CEP170B FLNC SSXP10
